Organism: Homo sapiens
Source: Harmonizome dataset DisGeNET Gene-Disease Associations
Set type: disease
Association: gene-disease associations curated from genetic association studies
Measurement: genetic association by data aggregation from genome-wide association and other genetic association studies

Genes (113):
ACAT1, ACKR3, ADRA1A, ADRA2A, ADRA2B, AGRP, AGT, AGTR1, AGTR2, AKR1B1, APRT, ARMC5, ATR, AVP, BCOR, BDNF, BGLAP, BRS3, C1QL1, CACNA1D, CAMP, CCDC6, CGA, CGB3, CGB5,
CGB8, COASY, CRH, CTNNB1, CXCR6, CYB5A, CYP11B1, CYP11B2, CYP17A1, CYP2B6, CYP3A4, CYP4F3, DST, E2F1, EDNRA, FASN, FBXO32, FDX1, FDXR, FH, FKBP5, FOLH1, FOXO3, FZD4, GBA3,
GCG, GHRL, GHSR, GIP, GIPR, GNAS, GPR151, GPR42, GPRC6A, GSTA1, HDAC9, HSD11B1, HSD11B2, HTR4, IGF1R, IGF2, IL6, IRF6, KCNJ5, LEP, LGR6, LHCGR, LPAR2, LPAR3, MC2R,
MEN1, MFAP1, MRGPRX1, MRGPRX3, MRGPRX4, NDRG2, NR3C1, NR3C2, OXER1, PDE11A, PDE8B, PECAM1, PMPCA, POMC, POR, PRKACA, PRKACB, PRKAR1A, PRL, REN, RET, SCARB1, SERPINA3, SERPINA6, SLC12A3,
SLC25A19, SLC8A1, SMUG1, SST, SSTR4, STAR, SULT2A1, TP53, TSC22D3, TXN, TXNIP, UTS2, VWF

Gene set: Adrenal Cushing'S Syndrome
Link: https://www.disgenet.org/browser/0/1/0/C0342443
